NFATC1 (nuclear factor of activated T cells 1)
Homo sapiens, ChEA3, ReMap ChIP-seq library

Content: genes near the strongest ChIP-seq peaks of the factor, merged over experiments

Putative targets (1453):
MIR29B1, MIR29A, GPR15, CLDND1, MEF2C-AS1, MIR5192, HNRNPC, AGPAT5, MCPH1-AS1, H2BC8, H2AC8, FNBP1, RNU6-759P, NAALADL2-AS2, H3C6, H4C5, GLCCI1, H2BC7, H2AC7, RN7SKP271, H3C4, B3GNT2, H1-3, RBM4, LINC00641,
CPNE1, RBM12, MIR6731, H4C6, H3C2, H2AC4, PHF19, MIR4659A, RNU7-45P, RFTN1, H4C2, COX20, H4C4, MIR3175, RNU4-51P, CHD2, MIR3138, H4C7, H2BC3, LRP2BP, ANKRD37, SYNCRIP, H4C1, H3C3, ARID1A,
H3C7, H3C1, H2BC9, RN7SL288P, STAT1, GPR107, MYL12B, SNORD17, TRAF1, MYL6, CBX3, MIR3142, YWHAG, HNRNPA2B1, TRA2B, MYL6B, H1-1, MIR146A, SNX14, CFLAR, PTP4A2, CFLAR-AS1, SOX18, MGME1, MIR3142HG,
LINC01619, TCEA2, SNX5, C20orf204, GPR183, MIR4491, MIR6774, ALPK1, MIR21, RNA5SP155, TIFA, BTG1, RNU2-25P, PLEK, BTLA, IL21R-AS1, WDR1, HAPSTR1, CTSC, RBM39, LINC00513, GPBAR1, H2BC6, MIR612, SLC6A20,
FPGS, FSCN2, RNU6-450P, H1-2, MIR6787, MYL12A, ACTG1, CSNK1D, RAB9A, ACTR3, FKBP2, HNRNPU, EFEMP2, H1-5, MT-TG, MT-ND3, H2AC16, MT-TR, MT-ND4L, MT-ND4, SLC15A4, PCBP2-OT1, HLA-DPA1, MT-TH, MT-TS2,
MT-TL2, MT-ND5, HLA-DPB1, FIBP, LRRC41, MT-CO3, CTSW, UQCRH, SLFNL1-AS1, CCDC85B, CHASERR, MT-ATP6, MT-ATP8, MT-TK, VEGFB, MT-CO2, MT-TD, MT-TS1, DNAJC4, PPP1R14B, REC8, SLC38A2, H3C11, MT-CO1, MT-TY,
MT-TC, NPM1, MT-TN, MT-TA, MT-TW, MT-ND6, MT-TE, MT-CYB, IRF9, TRPT1, NUDT22, NFS1, ROMO1, MT-ND2, H2BC15, MT-TM, MT-TQ, MT-TI, H2AC15, MIR3912, H4C9, H4C13, RNA5SP195, PCBP2, MT-ND1,
SLFNL1, MT-TL1, H2BC12, VEZF1, MT-TT, H2AC12, H4C12, MT-TP, RNA5SP383, RBM4B, TNFAIP3, TRAJ47, MIR573, TRAJ46, TRAJ45, MIR3143, ASMTL-AS1, TRAJ44, ZBTB2, TRAJ48, TRAJ43, TRAJ42, SNORA40, TRAJ41, MIR1304,
SNORA18, TRAJ49, SNORD5, MT-RNR2, SNORA8, MT-TV, TRAJ40, SNRPD2, SNORA1, QPCTL, TRAJ50, TRAJ39, TRAJ38, PYCARD-AS1, IRF8, TMEM243, TRAJ37, SNORD6, CFL1, TRAJ36, PLCB3, MIR548AC, ARPC1B, ATXN7L3, SNORA32,
BKGD, MATR3, TRAJ35, MT-RNR1, PHOSPHO1, MT-TF, SIL1, H2AC11, SNORA25, NAB2, P4HB, TRAJ34, LINC02446, H2BC11, CHI3L2, HNRNPAB, TRAJ52, LINC00106, TRAJ33, CTSZ, XRCC5, NEMP1, STK38L, SPON1-AS1, IPO4,
SLC35B2, FAAP100, PSME2, RBM12B-AS1, CREB3L4, TRAJ32, MIR6782, SLC39A1, MIR4647, RNF31, PYCARD, TLCD1, MIR6737, IFNGR1, PSMD6-AS1, NEK8, MIR3960, ZNF692, RBM12B, CDK9, H4C11, VOPP1, PLEKHG2, TRAJ31, FUS,
TM9SF1, ARHGDIA, SLC25A6, TRAF4, RBM14-RBM4, RBM14, IL21R, CD226, TRAJ53, MIR7703, RUBCN, REL, MUS81, CCDC106, MCL1, SNORD4B, CRTC2, REL-DT, ZFP36L1, TRAJ54, SNORD42A, MIR4530, SLC16A3, MYO1G, TIGAR,
TRAJ30, EDEM1, EMC9, CD48, OR5K2, SNORD121B, HNRNPL, H2BC5, CACYBP, SNORD4A, SNORA37, ZNF672, ADAMTSL4-AS1, AGBL5-IT1, DENND2D, EGFL7, PSMD6-AS2, TRAJ29, TSSK4, RXFP4, PHYKPL, HSP90AB1, FOSL1, MYCBP2, ZNF581,
SRSF3, ZNF580, BUD31, TYMSOS, PCF11-AS1, SRGN, PDAP1, SNORD32A, SNORD33, RNU6-307P, SNORD34, RNU4-39P, TRAJ28, SNORD35A, TMEM126A, H3C8, ETF1, SNORD11, ESYT1, TRAJ27, P2RY11, SNORD42B, ZC3H10, TYMS, MIR942,
BORCS6, SNORD105B, JTB, TRAJ56, SNORD105, H1-4, PPAN, BIRC2, PPAN-P2RY11, GSK3A, RPL13A, SNORD11B, CD44-AS1, RPS11, ZFP36, MIR6738, BIRC3, MBD2, BHLHE40-AS1, SEPTIN1, NFKBIE, TBP, TRAJ26, HNRNPD, MFSD6L,
EIF2S2, MIR200CHG, MIR126, TRAJ25, TRAJ57, H2BC10, MIR200C, AAMP, SNORD35B, BHLHE40, TMEM107, SNORD118, RPL23A, SRSF1, NEAT1, MIR141, RAD23A, PRR13, PNKD, MIR4668, YDJC, TRAJ24, PSMB1, PSME1, SNORA70,
TUBB1, ERF, LINC02390, TRAJ23, CARHSP1, GDF11, PDCD2, HNRNPF, TLR10, SNORA9, OST4, RN7SL600P, CCR7, CCDC116, ZNF48, ANGPTL6, SHC1, MIR6515, CALR, RAB34, CKS1B, TRAJ22, ZNF513, SCARNA12, H2BC14,
SH2D3C, UGCG, TMSB4X, H2AC14, TRAJ58, MIR4444-1, ECH1, SLC5A3, HNRNPA3, RPL41, C6orf62, MIR4466, KHDC4, MIR4258, MIR150, TRAJ21, SNORA4, PHB2, EMG1, TRAJ20, SETD5, SNORA63, TAFAZZIN, MRPS6, PCF11,
SNHG15, CHMP4A, DNASE1L1, GRHPR, TRAJ19, PTPN6, TRAJ18, SNORA81, MIR1248, MKNK2, RN7SL473P, FARSA, IMPDH2, THUMPD3-AS1, MEF2C, TRAJ17, PYGO2, HYPK, TRAJ59, SERINC4, MIR1282, PHIP, SNX17, EIF2B4, ARPC2,
SCARNA9, SDF2L1, TMUB2, VAMP2, UBTF, GNG5, TRAJ16, HSPB1, RNU7-1, RPL36AL, DEK, MGAT2, AGBL5-AS1, ASB16-AS1, MDP1, SNORD2, RPS29, H3C10, RPS15, BTBD19, GALR2, LRR1, DALRD3, TRABD2A, TRAJ14,
RNU2-60P, ZNF789, NUCKS1, FGF18, TRAJ13, CHMP2A, TRAJ12, KCMF1, C12orf57, TRAJ11, ARID1B, RN7SKP64, EIF3G, TRAJ10, FERMT3, FYTTD1, STK17A, ATP5MF, ATP5MF-PTCD1, PTCD1, PSMD6, SRP68, DYNLT4, TRAJ61, MYL11,
CD80, MIR6807, SNORD70, FARSA-AS1, ARHGEF1, ATG16L2, YBX1, TRAJ9, MIR600, SCIMP, TRIM45, RNU6-638P, MIR191, ZNF784, MIR6090, ZSWIM8, RHOH, SNORD3J, EIF4A2, NDUFAF3, ZACN, ZNF771, TBC1D10B, MIR6838, MIR425,
TMSB10, RNU6-952P, CHCHD1, SLAMF1, WAC-AS1, TRAJ7, IRF2BP2, UBE2M, MZF1-AS1, PPIA, HUWE1, TRIM28, RAB12, SLAMF7, WAC, H2AC13, U2AF2, RNA5SP296, TMEM151B, RN7SL525P, PIEZO2, FCGRT, BOLA1, H2AC21, FITM1,
RPS16, H2AC20, TNFRSF6B, TRAJ6, CD302, HLA-DQB1-AS1, GHRL, H2BC13, PKM, ZC3H12C, H2BC21, RNA5SP379, SUPT5H, RNU6-31P, TRAJ5, LINC01191, RNU6-1003P, TRAJ2, SKP1, CD79A, TRAJ1, TRAJ3, AGAP2-AS1, TRAJ4, CLECL1,
POLM, TAF6L, RNU6-190P, FLAD1, MIR155, RNU6-1223P, C1orf56, TRAC, ZGPAT, SH3BP5L, ANKRD42, IER5, PGAM2, RN7SL842P, CD200, SPAG4, RAB13, CCDC97, MIR3124, SNAP47, ARFRP1, H3C12, LINC01703, H2AC17, DAZAP1,
SNORD15B, SOD1, EMILIN1, TAPBPL, SNORA74A, LINC02332, CD27-AS1, PER1, H2BC17, RPL10, GNGT2, ZNF629, IDI1, BCL2L2-PABPN1, DLGAP1-AS1, ARHGDIB, PNN, SNORD72, WDR37, DENND4B, MIR600HG, HEXIM1, MLLT11, MIR103A2, ABI3,
MALAT1, GABARAP, CSAD, PBXIP1, MIR6816, STK17B, SPAG7, SNORD15A, PLK3, SNORD45B, KLLN, APC2, ZNF740, DLGAP1-AS2, PHF23, GADD45GIP1, RNU1-125P, IL18BP, VPS28, MIR4420, LINC01816, IL32, NOP14-AS1, TMEM131L, MIR301B,
SLC75A1, RPGRIP1, PPP1R3E, HMGB2, ZBTB45, SNORD45A, PTEN, CIC, FAM8A1, MIR6864, RPS3, MIR5695, LINC02132, CBX5, MIR130B, HNRNPA1, CXXC5, MIR6865, RNU1-22P, POFUT4, SNORD45C, ING1, MARCHF7, LNPEP, RN7SL1,
RAB8A, CD58, H3-3A, AGPAT2, CARS2, LAPTM5, RANBP1, ZNF276, SYCE2, TMEM179B, VAMP5, CD63, ACVRL1, DVL2, GHRLOS, RABGGTB, AURKAIP1, HDLBP, CXXC5-AS1, VPS9D1, LINC01004, DAPK3, RPL37, PROCA1, NR4A1,
CCNL2, SMARCA2, AURKB, RPF1, POLR2G, MIR3188, MIR3925, CHRNB2, KMT2E, SERPINE1, RNU5E-6P, TBC1D17, KMT2E-AS1, MIR6748, RNU7-151P, MMP25-AS1, TEX29, MIR6893, UBE2N, JUND, PLCD3, USP16, FAM131A, SRI, COPS6,
ZNHIT2, TM7SF2, CCT8, TCF3, ARHGAP17, PSMD5, GTF3C2, TMEM223, CD44, SNORA74D, ACBD4, FLT3LG, ZSCAN10, ANAPC11, TRMT2A, DEXI, NELFCD, SNORD96A, PNKP, SEPTIN2, LINC00852, MIR6514, TONSL-AS1, FBXO46, HSD17B1,
AKT1S1, UQCR11, RFC4, TSPAN31, ZBTB5, RNU6-1262P, CIBAR1-DT, MIR6797, GRK2, NEU3, SNORD95, RN7SL126P, RNASEH1-DT, RNASEH1, ZNF526, RPL34, HOMEZ, GPR137, MIR6513, BUB3, SNORA80E, ALYREF, DEDD2, RPL34-DT, CRELD1,
VAMP8, GGCX, ZSWIM8-AS1, EWSR1, RHBDD3, KDELR3, PAIP2, SEPTIN7, RN7SL337P, TMEM14EP, ATP5F1E, VPS9D1-AS1, GPR55, JMJD4, AP3M2, TMEM39B, IRF3, MIR25, RNU7-113P, TTLL3, MIR6855, H2AC6, DYRK1A, SNORD66, SEPTIN7-DT,
TRIM72, BCL2L2, MIR93, ERP27, ADNP-AS1, ZBTB3, BCL2L12, HLA-DRB1, LINC01465, MIRLET7I, RNF181, H2BC4, MIR106B, AGAP2, TRAPPC6B, IFI35, ADNP, SLC20A1, ACTB, RPS7, FBXL19, RNU5A-6P, TRDV3, STKLD1, PFN1,
HLA-DQA1, MSH4, CLEC16A, MRPL49, RNU6-1011P, SURF4, TIMMDC1, NAXD, FBXL18, ENO3, FBXL19-AS1, TFDP1, ANKRD33B-AS1, PTPN18, SLC38A1, MIR642A, USP39, FAU, TGIF2-RAB5IF, H2AX, SERTAD1, TONSL, PRMT1, TMEM150A, CLEC17A,
ZNF3, NEDD8-MDP1, GMPR2, HMBS, RN7SL2, NEDD8, IRF4, CTF1, CNP, ELP5, UPF3A, COASY, ATP6AP1, ARPC5L, RPS27, CD27, SNORD69, BCL7C, AGBL5, PHLDA1, SNHG4, MIR6842, NOP58, HOXB6, NAGLU,
HOXB3, RPL35, ITGB7, PABPN1, SLC7A6, CTSB, EEF1A1, MED19, PRRT3-AS1, AUP1, MIR762, LRRC23, TMX2, TMX2-CTNND1, TGIF2, CTDNEP1, GAMT, LRCH3, DLGAP4-AS1, SNORD19B, SNORD73A, SNORA57, CSKMT, RN7SL798P, TPI1,
C11orf98, NXF1, HTRA2, ZNF706, TMEM88, BTG2, CYB5D1, CIBAR1, RNF207, CAMTA2, BTG2-DT, MXRA8, MIR6801, MIR3128, RACK1, SNORD19, HEXIM2, CCNL1, ASTL, SMARCC2, RPL27, SNORD37, ZNF207, KPNB1, MIR632,
KHK, DOK1, FBXW7, ZNF205, SLC12A6, C17orf75, TRAPPC2, SLC39A13, MAP3K12, MIR4453HG, RNU7-26P, RPL37A, OFD1, MIR4453, SLC39A4, RN7SL657P, CALML4, MEIOSIN, MIR4750, MICOS13, PTOV1-AS2, C2CD2L, CHPF2, UQCC3, BZW1,
UBE2Z, SOD2-OT1, SNORD73B, SDR39U1, SRSF6, RPL22, PMAIP1, ANKRD13D, RNF208, CASP10, DDX17, NDUFV2, FAM111A, HSD11B1L, ZNF775, CCND2-AS1, CBLN3, DUSP2, HYOU1, WDR74, RNU2-2, PBRM1, MIR4487, DNAAF2, HLA-DQB1,
MIR3149, ELL3, CHRAC1, MIR3620, ASXL1, SLC25A11, FAM111A-DT, CPSF4, SNHG17, SNORA80C, MIR3661, SNORD63B, MIR497HG, MIR497, MIR195, LBHD1, MIR4257, INTS5, SYNGR2, BCL6B, EEF1G, BTBD2, MIR7107, SNORD22, ACAT2,
RWDD2B, STX5, RNF167, SNORA73B, MIR3652, MIR671, SNORD30, TRIM59, CFAP119, AP4M1, LYPLA2, FUOM, SNORA71D, BACC1, SERF2, HOXB8, EEF2, RUFY1, MIR6501, SLC37A4, ANXA6, RNU6-118P, SNORA27, PAOX, HSP90B1,
PSMB11, TMEM67, HLA-DMB, MCM7, SNORD28, TARBP2, RNA5SP115, SNORA73A, CYSRT1, NDOR1, PPP2CA, TMEM203, SNORD102, VPS11, CCR9, RN7SKP176, MRPS14, DRAM2, SNORD27, MIR324, CDH24, MLX, MIR155HG, HLA-DMA, BRD2,
MDM2, RNF34, IL40, SNORD26, MIR328, GNB1L, LINC01970, TRIM56, RTL10, DQX1, MIR4638, LENEP, MIR5088, SNORD25, HYAL2, TUSC2, RNF14, VAMP1, SNHG1, TRIM41, ANAPC5, ABHD14B, ACY1, MRPL20, MAP3K7CL,
GANAB, CARD6, ASB6, RPS3A, E2F4, KHNYN, GBE1, SLC3A2, PCIF1, NABP1, SNHG11, NOP10, RNF40, CEPT1, RPAIN, PBLD, PSMB5, NUTM1, RIT1, LOXL3, SNORA20, WDR5B, MIR4749, SPATA2L, PEDS1-UBE2V1,
PEDS1, SNHG3, RAB4B, YWHAZ, RAB4B-EGLN2, SHFL, PRAP1, NUP88, RCC1, RNU6-882P, GATD1, NRARP, EXOC3L1, TPRN, CELF2-AS1, ELMO3, RN7SKP11, LINC00324, ANKRD33, ARMC5, ANKRD12, C2orf68, MIR1306, TMEM230, SNORA71C,
ZNF407-AS1, CHTOP, SPSB2, ZNF865, EMD, IRAK2, ZNF407, RPS25, VPS26A, TNPO2, MIR3618, MTG1, SNORA71E, RNASEK-C17orf49, HMX2, NDUFV2-AS1, TRAPPC4, RAB5IF, CD2BP2, ECHS1, WDR6, SLBP, HNRNPH1, MAT2A, IQCN,
RNASEK, DLG4, NFKBIZ, JCHAIN, ALOX12-AS1, SNORD63, SPEN, TMEM101, CD68, PGAM5, MAF1, WTIP, RNU6-415P, LINC01730, QTRT1, SLC2A9, SERTAD3, MSL1, IL17RC, MKLN1, GALE, SNORA71A, LINC-PINT, ZDHHC16, EXOSC1,
UBE2Q1, ZNF543, RPSA, UBXN1, RNF224, SNORA60, C1orf35, SNORA67, TRAPPC3, SNORA48, SNORD10, NAA50, ZNF517, CCM2, GCSAM, HIF1A-AS1, EIF4G1, RNF225, MAP7D1, C9orf50, EIF4A1, HIF1A, TUT1, SLC12A9-AS1, TRIR,
IDI2, KDM6B, TMEM91, PITHD1, SURF1, MATCAP1, TGFB1I1, ACTR1B, ELOA-AS1, PYDC1, PIM3, MIR6821, PTOV1-AS1, SURF2, RPS14, C2orf92, RPL8, CCDC17, CPSF1, MIR4754, UQCC6, IL11RA, SHISA8, MIR6747, ADAMTS13,
NCOA5, SNORA6, MPDU1, ATP6V1A, RN7SL390P, TDG, HNRNPH3, SPCS1, IGHA2, RPS5, TRNT1, C1orf54, TRIM47, MIR6850, PIAS4, MRPL27, EME1, MIR3944, KLF9, CDKN1A, MIR6813, PLPPR2, SRP72, SNORD50B, CHAMP1,
ATP5F1B, WDR97, ADAMTSL4, ZNF394, GET3, MAP3K8, ENG, RNU6-1251P, ZNF358, S100A13, INSIG1, SNAPIN, LARP4B, NUDT4, MIR5196, SHARPIN, SLC25A22, SNORA71B, RNU6-1105P, APH1A, NPB, IL5RA, PTOV1, GSN-AS1, BAZ2A,
MIR33A, DCAKD, RPLP2, TAMALIN, CBLB, RNU1-2, RNU4-8P, SNORD41, PANO1, COX5B, UBE2H, PIK3R6, PIDD1, SNORD59A, RPL21, CDC42SE1, FBXW9, BMAL2, LINC02340, CIRBP-AS1, MIR3918, FAM3C, ABHD14A-ACY1, LAMB2, CEP95,
MIA, MIA-RAB4B, SUMF2, DUSP5, DPAGT1, ARF6, RAB30-DT, PTPN11, SELENOH, SNORA62, RAB30, CABYR, CEND1, SELENOS, GABPB2, PPOX, LINC02560, FBXL9P, MIR6751, TMEM208, RASL11A, SRSF9, GALT, DYNLL1, SNX11,
GLT8D1, SNORD111, CD40, SIGMAR1, TIPARP-AS1, RPL6, RPL29, B4GALT3, RN7SL76P, PCBP4, PRRT3, SNORA29, FANCG, BNIPL, RPL36A-HNRNPH2, CCDC9, PTGES3, ZNF584, MIR6868, ZNF213, SNORA52, KANSL2, H4C8, MBD3, TMC6,
ZSCAN16-AS1, DDX5, KANK3, SLC35A2, RPL36A, SLC34A3, BTK, TMEM129, ZDHHC5, NAPSA, MIDN, TACC3, ERP29, PSPC1-AS2, USP19, CEP68, CCND2, CCL22, MARCHF9, ZNF837, TMEM116, TMC8, KRTCAP2, GEMIN4, RASSF1-AS1,
AMD1, PANDAR, PPP1R27, ACADVL, GLA, IGHA1, LPXN, MIR6837, PSMC3, PDE7A, MIR7705, ZFP91, TRIM46, ZFP91-CNTF, NFKBIA, RAB44, ZNF34, WDR43, IER2, ADM5, STX10, HNRNPH2, DAND5, GNL3, SNHG5,
MTA2, HOXB5, TTC9C, GPR18, PI4KB, AMHR2, MCOLN1, TNIP1, AFF1, VMP1, GATC, MIR378I, PNPLA2, TRIAP1, DAPK1, USP21, ZKSCAN8, EIF3J, DDA1, CSNK1A1, ARHGEF37, PHLDB1, REXO4, ARF1, GDI1,
TGFB1, DPM3, IDI2-AS1
